Organism: Rattus norvegicus
Source: Alliance of Genome Resources disease annotations
Evidence codes: IEA electronic annotation

Associated genes (1):
- Vcl (vinculin): implicated via orthology, IEA based on VCL (Hsa)

Disease: hypertrophic cardiomyopathy 15
A familial hypertrophic cardiomyopathy that has material basis in heterozygous mutation in the vinculin gene (VCL) on chromosome 10q22.
Identifier: DOID:0110321
Synonyms: cardiomyopathy familial hypertrophic 15; CMH15
Parent terms: is a familial hypertrophic cardiomyopathy
